Organism: Homo sapiens
Source: Harmonizome dataset HMDB Metabolites of Enzymes
Set type: metabolite
Association: protein-metabolite associations by manual literature curation
Measurement: association by literature curation

Genes (34):
APOA1, APOA4, APOA5, APOB, APOC3, APOE, CD36, CEL, CES1, CETP, CPT1A, CPT1B, CPT2, DGAT1, DGAT2, LIPA, LIPC, LIPE, LIPF, LIPG, LPL, MGLL, MOGAT1, MOGAT2, MOGAT3,
MTTP, P4HB, PLB1, PNLIP, PNLIPRP1, PNLIPRP2, PNPLA3, PNPLA4, SLC27A1

Set: TG(22:2(13Z,16Z)/20:3n6/o-18:0)
Link: http://www.hmdb.ca/metabolites/HMDB54530
